Organism: Arabidopsis thaliana
Source: miEAA, miRBase Family precursor

microRNAs (3):
ath-MIR164a, ath-MIR164b, ath-MIR164c

microRNA set: MIR164
